glycine transport
Rattus norvegicus, Gene Ontology annotations

The directed movement of glycine, aminoethanoic acid, into, out of or within a cell, or between cells, by means of some agent such as a transporter or pore.

Identifier: GO:0015816
Parent terms: is a neutral amino acid transport; is a carboxylic acid transport; is a nitrogen compound transport
Child terms with annotated genes: glycine secretion (1); glycine import across plasma membrane (5); glycine import into mitochondrion (1)
Aspect: biological process
Evidence codes: IBA biological aspect of ancestor; IDA direct assay; IEA electronic annotation; IMP mutant phenotype; ISO sequence orthology; ISS sequence or structural similarity; TAS traceable author statement

Genes annotated directly (12):
- Slc32a1 (solute carrier family 32 member 1): acts upstream of or within, ISO | involved in, TAS PMID:12031963; IMP PMID:19843525; ISS; IBA; 1 more
- Slc36a1 (solute carrier family 36 member 1): acts upstream of or within, ISO | involved in, IBA
- Slc36a2 (solute carrier family 36 member 2): acts upstream of or within, ISO | involved in, IBA
- Slc36a3 (solute carrier family 36, member 3): involved in, IBA
- Slc38a5 (solute carrier family 38, member 5): involved in, IDA PMID:11698233; IBA; ISO
- Slc6a17 (solute carrier family 6 member 17): involved in, IDA PMID:18768736; IBA
- Slc6a20a (solute carrier family 6 member 20a): involved in, ISO
- Slc6a20b (solute carrier family 6 member 20b): involved in, ISO
- Slc6a5 (solute carrier family 6 member 5): involved in, IDA PMID:8226790
- Slc6a9 (solute carrier family 6 member 9): acts upstream of or within, ISO | involved in, ISO
- Slc7a10 (solute carrier family 7 member 10): involved in, ISO
- Slc7a8 (solute carrier family 7 member 8): involved in, IEA; ISO

Genes annotated directly: involved in, IEA (4):
Slc38a1 Slc6a19 Slc38a4 Slc38a2

Further genes annotated to more specific terms (2):
- Slc25a38 (solute carrier family 25, member 38)
- Slc6a7 (solute carrier family 6 member 7)
